# exocytosis

Organism: Gallus gallus
Source: Gene Ontology annotations
Aspect: biological process
Evidence codes: IBA biological aspect of ancestor; IEA electronic annotation

A process of secretion by a cell that results in the release of intracellular molecules (e.g. hormones, matrix proteins) contained within a membrane-bounded vesicle. Exocytosis can occur either by full fusion, when the vesicle collapses into the plasma membrane, or by a kiss-and-run mechanism that involves the formation of a transient contact, a pore, between a granule (for example of chromaffin cells) and the plasma membrane. The latter process most of the time leads to only partial secretion of the granule content. Exocytosis begins with steps that prepare vesicles for fusion with the membrane (tethering and docking) and ends when molecules are secreted from the cell.

Genes annotated directly (3):
- SYTL1 (synaptotagmin like 1): involved in, IBA; IEA
- SYTL2 (synaptotagmin like 2): involved in, IBA; IEA
- SYTL2L (synaptotagmin like 2 like): involved in, IBA; IEA

Genes annotated directly: involved in, IEA (10):
- A0A8V0Y4I2
- EXOC8 (exocyst complex component 8)
- LIN7C (lin-7 homolog C, crumbs cell polarity complex component)
- PRSS12 (serine protease 12)
- RAB3A (RAB3A, member RAS oncogene family)
- RIMS1 (regulating synaptic membrane exocytosis 1)
- RIMS2 (regulating synaptic membrane exocytosis 2)
- RIMS3 (regulating synaptic membrane exocytosis 3)
- RIMS4 (regulating synaptic membrane exocytosis 4)
- SNAP23 (synaptosome associated protein 23)

Genes annotated directly: involved in, IBA (29):
RAB8B, RAB40B, RAB3C, SNAP29, STXBP5L, SYTL3, VAMP7, STX1A, SYTL4, EXOC5, RAB8A, SNAP25, CADPS, A0A8V1ABB1, SYTL5, CCDC53, CADPS2, STX17, RAB10L, RAB11A, RAB26, EXOC6, EXOC6B, RAB10, SCAMP3,
SCAMP4, STX19, WASHC1, STX11

Genes annotated directly: involved in, IEA; IBA (10):
- EXOC1 (exocyst complex component 1)
- EXOC2 (exocyst complex component 2)
- EXOC3 (exocyst complex component 3)
- EXOC3L (exocyst complex component 3 like)
- EXOC3L1 (exocyst complex component 3 like 1)
- EXOC3L4 (exocyst complex component 3 like 4)
- EXOC4 (exocyst complex component 4)
- EXOC7 (exocyst complex component 7)
- LOC422308 (exocyst complex component 1-like)
- TNFAIP2 (TNF alpha induced protein 2)

Further genes annotated to more specific terms (52):
OTOF RAB11FIP5 CPLX4 CPLX3 CPLX1 SYT11 RAB31 SYT1 MYH9 DOC2B SYT7 NR4A3 CRHBP RPH3AL SLC18A2 SDF4 TMED10 CHGA TMEM79 RAB11FIP1 TPH1 SYK KIT SYN2 STEAP2
SYNGR1 TRAPPC11 GNAI1 LOC415414 UNC13A GRP SYNGR2 RAB11FIP2 SYT6 SV2A LOC769223 SYT9 CLNK STXBP1 CPLX2 SYT8 SYT13 MYH10 COPS5 RAB11AL STX3 SYT4 A0A8V1AB59 PLEK RPH3A
A0A8V0Y343 APOLD1

Identifier: GO:0006887
Synonyms: vesicle exocytosis
Parent terms: is a vesicle-mediated transport; is a secretion by cell
Child terms with annotated genes: constitutive secretory pathway (2); regulated exocytosis (63); exocytic insertion of neurotransmitter receptor to postsynaptic membrane (2); exocytic process (19); autophagosome-dependent secretion (1); exosomal secretion (2)
